Saccharolobus islandicus M.16.27: curated Gene Ontology annotations
Source: UniProt-GOA
Evidence codes: ISS sequence or structural similarity

proteasome core complex, alpha-subunit complex (cellular component, GO:0019773)
- psmA (Proteasome subunit alpha): part of, ISS

glycerol metabolic process (biological process, GO:0006071)
- glpK (Glycerol kinase): involved in, ISS

glycerol kinase activity (molecular function, GO:0004370)
- glpK: enables, ISS

homocitrate synthase activity (molecular function, GO:0004410)
- M1627_1295 (Homocitrate synthase): enables, ISS

ribonucleoside triphosphate phosphatase activity (molecular function, GO:0017111)
- M1627_0048 (Probable inosine/xanthosine triphosphatase): enables, ISS
